Organism: Rattus norvegicus
Source: Rat Genome Database disease ontology annotations
Evidence codes: ISO sequence orthology

Genes annotated directly (1):
- Kiaa1549 (KIAA1549 homolog): ISO from OMIM; ISO from ClinVar PMID:17576681

Disease: retinitis pigmentosa 86
A retinitis pigmentosa characterized by night blindness followed by progressive narrowing of visual fields and decline in visual acuity that has material basis in mutation in the KIAA1549 gene on chromosome 7q34.
Identifier: DOID:0112143
Synonyms: RP86
Parent terms: is a autosomal genetic disease; is a retinitis pigmentosa
